# shelterin complex (GO:0070187)

Organism: Homo sapiens
Source: miEAA, GO Annotations indirect mature

microRNAs (184):
hsa-let-7b-5p, hsa-let-7e-5p, hsa-miR-100-5p, hsa-miR-106a-3p, hsa-miR-122-5p, hsa-miR-1225-3p, hsa-miR-1228-5p, hsa-miR-1233-3p, hsa-miR-124-3p, hsa-miR-1247-3p, hsa-miR-1248, hsa-miR-1251-5p, hsa-miR-125a-3p, hsa-miR-1273h-5p, hsa-miR-1277-5p, hsa-miR-1285-3p, hsa-miR-129-5p, hsa-miR-130a-3p, hsa-miR-130b-3p, hsa-miR-1323, hsa-miR-134-5p, hsa-miR-139-3p, hsa-miR-147a, hsa-miR-149-3p, hsa-miR-155-5p,
hsa-miR-15b-5p, hsa-miR-16-5p, hsa-miR-1827, hsa-miR-183-5p, hsa-miR-186-5p, hsa-miR-190a-3p, hsa-miR-1910-3p, hsa-miR-196a-3p, hsa-miR-203b-3p, hsa-miR-218-5p, hsa-miR-223-5p, hsa-miR-23a-3p, hsa-miR-24-3p, hsa-miR-2467-3p, hsa-miR-26b-5p, hsa-miR-27a-3p, hsa-miR-301a-3p, hsa-miR-301b-3p, hsa-miR-30b-3p, hsa-miR-3118, hsa-miR-3120-5p, hsa-miR-3135b, hsa-miR-3149, hsa-miR-3160-3p, hsa-miR-3164,
hsa-miR-3187-5p, hsa-miR-3192-5p, hsa-miR-329-3p, hsa-miR-33a-3p, hsa-miR-346, hsa-miR-3612, hsa-miR-362-3p, hsa-miR-3652, hsa-miR-3664-5p, hsa-miR-3666, hsa-miR-3689a-3p, hsa-miR-3689b-3p, hsa-miR-3689c, hsa-miR-377-5p, hsa-miR-378a-5p, hsa-miR-3929, hsa-miR-3934-5p, hsa-miR-3940-3p, hsa-miR-3941, hsa-miR-410-3p, hsa-miR-4252, hsa-miR-4257, hsa-miR-4295, hsa-miR-4430, hsa-miR-4433a-3p,
hsa-miR-4477b, hsa-miR-4478, hsa-miR-4487, hsa-miR-4501, hsa-miR-4522, hsa-miR-454-3p, hsa-miR-455-3p, hsa-miR-4635, hsa-miR-4639-3p, hsa-miR-4649-3p, hsa-miR-4680-5p, hsa-miR-4683, hsa-miR-4722-5p, hsa-miR-4728-5p, hsa-miR-4762-5p, hsa-miR-4768-3p, hsa-miR-4793-3p, hsa-miR-485-5p, hsa-miR-490-3p, hsa-miR-4999-3p, hsa-miR-5011-5p, hsa-miR-504-3p, hsa-miR-508-5p, hsa-miR-5088-3p, hsa-miR-511-3p,
hsa-miR-517-5p, hsa-miR-5189-5p, hsa-miR-518d-5p, hsa-miR-518e-5p, hsa-miR-518f-5p, hsa-miR-5197-5p, hsa-miR-519a-5p, hsa-miR-519b-5p, hsa-miR-519c-5p, hsa-miR-520c-5p, hsa-miR-520g-5p, hsa-miR-522-5p, hsa-miR-523-5p, hsa-miR-526a-5p, hsa-miR-541-3p, hsa-miR-542-3p, hsa-miR-548a-3p, hsa-miR-548ar-3p, hsa-miR-548az-3p, hsa-miR-548e-3p, hsa-miR-548e-5p, hsa-miR-548f-3p, hsa-miR-558, hsa-miR-5692a, hsa-miR-572,
hsa-miR-590-3p, hsa-miR-593-5p, hsa-miR-603, hsa-miR-6086, hsa-miR-612, hsa-miR-6128, hsa-miR-6134, hsa-miR-6499-3p, hsa-miR-650, hsa-miR-6506-3p, hsa-miR-651-3p, hsa-miR-6510-3p, hsa-miR-6511a-5p, hsa-miR-6512-3p, hsa-miR-6516-5p, hsa-miR-654-5p, hsa-miR-661, hsa-miR-665, hsa-miR-6720-5p, hsa-miR-6742-3p, hsa-miR-6746-5p, hsa-miR-6776-5p, hsa-miR-6779-5p, hsa-miR-6780a-5p, hsa-miR-6785-5p,
hsa-miR-6790-3p, hsa-miR-6799-5p, hsa-miR-6808-5p, hsa-miR-6818-5p, hsa-miR-6820-3p, hsa-miR-6821-3p, hsa-miR-6835-3p, hsa-miR-6849-3p, hsa-miR-6860, hsa-miR-6867-5p, hsa-miR-6883-5p, hsa-miR-6884-5p, hsa-miR-6888-3p, hsa-miR-6888-5p, hsa-miR-6893-5p, hsa-miR-7106-5p, hsa-miR-7158-3p, hsa-miR-7160-5p, hsa-miR-7162-3p, hsa-miR-764, hsa-miR-766-3p, hsa-miR-767-5p, hsa-miR-7703, hsa-miR-7851-3p, hsa-miR-7854-3p,
hsa-miR-7856-5p, hsa-miR-8066, hsa-miR-8068, hsa-miR-8485, hsa-miR-92a-3p, hsa-miR-933, hsa-miR-939-3p, hsa-miR-940, hsa-miR-96-5p
